Transcription factor: ZNF431 (zinc finger protein 431)
Species: Homo sapiens
Database: ChEA3 tissue library, lymphatic
Content: genes co-expressed with the factor in samples of this tissue

Co-expressed genes (300):
CFAP54, ZNF382, FAM227A, TAS2R4, ZNF587, RP11-74M13.4, ZNF264, KPNA5, ZNF26, ASTN2, ZNF766, GABPB2, ZNF70, TBC1D32, ZNF426, SPATA31G1, FSIP2, ZNF549, NRDE2, ASB3, FAM228B, VPS53, KCNC4, RIC3, ZNF814,
TBC1D8B, CEP126, ZNF667, CNKSR2, PIAS2, UBN2, PSMA6P1, ERCC6, ETFBKMT, AMER2, TUT4, CTD-3105H18.14, KCNH1, ZBTB8B, AC010287.1, CTD-2206N4.4, TP53TG5, CCNB3P1, DPYSL5, UNC80, LRRC10, MYT1L, STK33, SLC15A1, BNIPL,
RP11-617J18.1, CCDC30, H2BP1, GUSBP3, LINC03042, ZNF273, ZNF257, GRID2IP, SHISA9, ZNF850, TMEM45A, ANKRD36B, PDZD7, MIPOL1, MAEL, SEZ6, ASB11, RASEF, RFX3, SLC35E3, RP11-486B10.4, ZNF169, FZD3, IBA57, RP11-2I17.1,
GOSR1, MYO15A, C3orf62, ZNF347, CARF, PIP5KL1, KCNH6, APOBEC2, DPPA4, RPAP2, RIMS2, RSPH3, RP11-203I2.2, ZFP42, GVQW1, NEXMIF, EXOSC6, POLR3DP1, GON4L, IRAK1BP1, TTL, AVIL, NANOGP1, FEM1A, REPS1,
TRPM7, CIMIP5, POU5F1P4, RP11-404F10.6, SSXP10, HTN1, CCDC187, PHB1P5, ELAVL2, MAPKAPK5, PCNPP5, KLF2P4, SACK1F, RAD51D, SPATA2P1, ZNF791, RP11-1016B18.1, LPO, HNRNPA1P54, AP006285.1, AP006285.2, RP11-287D1.3, GTF2IP11, L1TD1, NIPBL,
CICP27, TPH1, CYP2D8P, CCNL1, ZNF708, CHRNA6, PBOV1, NEDD4, MGAT4C, ZNF493, C6orf163, BEST2, SRPK3, RPH3A, ANKLE2, C12orf76, HNRNPA1P15, ASIC4, SFT2D2, RP13-638C3.6, VWC2, SMIM18, SLC47A2, SPATA33, RP11-762H8.2,
BARHL1, PGM5P2, ZFP14, ELAVL3, ZNF829, RP11-749H20.3, MTCO3P43, CTC-325H20.7, RP11-360O19.5, THAP12P1, CHST9, PALS2, POU2F1, SLC16A7, ESRRG, SMG1, TMEM212, TRIM72, BRWD3, GRK7, ZNF713, HINT3, CDH7, RP11-234A1.1, SLC36A2,
DUX4L32, TCERG1L, CNPY1, ZNF90P3, ELOA3BP, SNRPD2P1, AC104057.1, ARID1B, VTI1BP4, RP11-65E22.2, MTCO1P21, ATP1B1P1, KIAA1328, ZDBF2, BRAFP1, RPS3AP34, DOCK7, CCDC125, CELF4, CBLL2, KCNQ2, NUP155, UTS2B, ZNF675, SYT12,
SPATA31A7, AC005477.1, PSAPL1, INO80D, AC092568.1, RAB39A, LRRC37A3, RP1-179P9.3, INSM1, AC104131.1, SLITRK1, MTND3P22, RP1-136J15.5, AC004980.9, CDK5RAP2, MTRFR, CTC-575C13.4, SGO1P1, CELF3, HERC2P8, RP11-560B16.5, ADAM24P, PKIB, SOD2P1, AKIRIN1P1,
SEZ6L, CUL4AP1, UNCX, MTND5P8, RP11-447H19.2, YPEL5P3, C2orf69P3, RP11-272P10.3, VN1R69P, CICP9, FAM166AP2, RP11-321E2.9, UBE2V1P11, ZNF859P, ATOH1, MTND1P35, NEUROD4, REXO1L6P, SAGE2P, AL357140.1, SALL3, RP11-551G24.3, CYCSP48, ADAMTSL3, HMGB1P46,
RP11-321E2.7, RP3-481A17.1, RP11-321E2.8, GRXCR1, LUZP4, RP11-249L21.4, RPL18AP15, EZH2P1, XPOTP1, ATRNL1, MYEF2, AC004022.8, KCNJ18, MC2R, RP11-20I20.1, OR4C13, AC136352.2, ZNF676, CRIPTOP2, RP11-656G20.1, RP11-311D14.1, RP11-568G20.2, SHISAL2B, AL356806.3, CCER2,
POU1F1, DYNLL1P1, NRBF2P5, ISL1, AC021106.1, C18orf63, RP11-552O4.2, ADCYAP1, AK4P6, BCRP7, KCTD9P3, EIF4BP2, SKA2P1, RP5-837M10.1, LMOD2, SOX1, OR7C1, USH2A, KCNK12, OR4D9, RP11-25J3.2, TMEM182, USH1G, POU4F2, CEACAMP11
